Disease: Blau syndrome
Species: Rattus norvegicus
Database: Alliance of Genome Resources disease annotations
Description: A syndrome characterized by familial granulomatous arthritis, uveitis and skin granulomas. It has material basis in heterozygous mutations in the NOD2 gene.
Identifier: DOID:0050678
Synonyms: ACUG; arthrocutaneouveal granulomatosis; BLAUS; familial granulomatosis, Blau type; Familial Juvenile Systemic Granulomatosis; Granulomatous inflammatory arthritis, dermatitis, and uveitis, familial
Parent terms: is a autosomal dominant disease; is a uveitis; is a synovitis; is a arthritis; is a Early-Onset Sarcoidosis
Evidence codes: IEA electronic annotation

Associated genes (1):
- Nod2 (nucleotide-binding oligomerization domain containing 2): implicated via orthology, IEA based on NOD2 (Hsa)
